Organism: Homo sapiens
Source: Gene Ontology annotations
Aspect: molecular function
Evidence codes: IDA direct assay

Genes annotated directly (1):
- VKORC1 (vitamin K epoxide reductase complex subunit 1): enables, IDA (part of vitamin K metabolic process; has input 2,3-epoxyphylloquinone; has output phylloquinone) PMID:33154105

GO term: vitamin-K-epoxide reductase (warfarin-insensitive) activity
Catalysis of the reaction: 3-hydroxy-2-methyl-3-phytyl-2,3-dihydronaphthoquinone + oxidized dithiothreitol + H2O = 2,3-epoxy-2,3-dihydro-2-methyl-3-phytyl-1,4-naphthoquinone + 1,4-dithiothreitol.
Identifier: GO:0047058
Parent terms: is a oxidoreductase activity, acting on CH or CH2 groups, disulfide as acceptor
